Organism: Homo sapiens
Source: Harmonizome dataset GO Biological Process Annotations 2015
Set type: biological process

Genes (122):
- ABCB6 (ATP binding cassette subfamily B member 6 (LAN blood group))
- ABCB7 (ATP binding cassette subfamily B member 7)
- ABCG2 (ATP binding cassette subfamily G member 2 (JR blood group))
- ACO1 (aconitase 1)
- ALAS2 (5'-aminolevulinate synthase 2)
- ANK1 (ankyrin 1)
- APLP2 (amyloid beta precursor like protein 2)
- APP (amyloid beta precursor protein)
- ARF1 (ARF GTPase 1)
- ATOX1 (antioxidant 1 copper chaperone)
- ATP6AP1 (ATPase H+ transporting accessory protein 1)
- ATP6V0A1 (ATPase H+ transporting V0 subunit a1)
- ATP6V0A2 (ATPase H+ transporting V0 subunit a2)
- ATP6V0A4 (ATPase H+ transporting V0 subunit a4)
- ATP6V0B (ATPase H+ transporting V0 subunit b)
- ATP6V0C (ATPase H+ transporting V0 subunit c)
- ATP6V0D1 (ATPase H+ transporting V0 subunit d1)
- ATP6V0D2 (ATPase H+ transporting V0 subunit d2)
- ATP6V0E1 (ATPase H+ transporting V0 subunit e1)
- ATP6V0E2 (ATPase H+ transporting V0 subunit e2)
- ATP6V1A (ATPase H+ transporting V1 subunit A)
- ATP6V1B1 (ATPase H+ transporting V1 subunit B1)
- ATP6V1B2 (ATPase H+ transporting V1 subunit B2)
- ATP6V1C1 (ATPase H+ transporting V1 subunit C1)
- ATP6V1C2 (ATPase H+ transporting V1 subunit C2)
- ATP6V1D (ATPase H+ transporting V1 subunit D)
- ATP6V1E1 (ATPase H+ transporting V1 subunit E1)
- ATP6V1E2 (ATPase H+ transporting V1 subunit E2)
- ATP6V1F (ATPase H+ transporting V1 subunit F)
- ATP6V1G1 (ATPase H+ transporting V1 subunit G1)
- ATP6V1G2 (ATPase H+ transporting V1 subunit G2)
- ATP6V1G3 (ATPase H+ transporting V1 subunit G3)
- ATP6V1H (ATPase H+ transporting V1 subunit H)
- ATP7A (ATPase copper transporting alpha)
- ATP7B (ATPase copper transporting beta)
- B2M (beta-2-microglobulin)
- BDH2 (3-hydroxybutyrate dehydrogenase 2)
- BMP6 (bone morphogenetic protein 6)
- BTBD9 (BTB domain containing 9)
- CCDC22 (CCC complex scaffolding subunit CCDC22)
- COMMD1 (copper metabolism domain containing 1)
- CP (ceruloplasmin)
- CUTC (cutC copper transporter)
- CYBRD1 (cytochrome b reductase 1)
- EPAS1 (endothelial PAS domain protein 1)
- EPB42 (erythrocyte membrane protein band 4.2)
- ERFE (erythroferrone)
- FBXL5 (F-box and leucine rich repeat protein 5)
- FECH (ferrochelatase)
- FLVCR1 (FLVCR choline and heme transporter 1)
- FTH1 (ferritin heavy chain 1)
- FTHL17 (ferritin heavy chain like 17)
- FTL (ferritin light chain)
- FTMT (ferritin mitochondrial)
- FXN (frataxin)
- GDF2 (growth differentiation factor 2)
- HAMP (hepcidin antimicrobial peptide)
- HEPH (hephaestin)
- HFE (homeostatic iron regulator)
- HIF1A (hypoxia inducible factor 1 subunit alpha)
- HJV (hemojuvelin BMP co-receptor)
- HMOX1 (heme oxygenase 1)
- HMOX2 (heme oxygenase 2)
- HPX (hemopexin)
- HTT (huntingtin)
- HYAL2 (hyaluronidase 2)
- IREB2 (iron responsive element binding protein 2)
- LCK (LCK proto-oncogene, Src family tyrosine kinase)
- LCN2 (lipocalin 2)
- LTF (lactotransferrin)
- MCOLN1 (mucolipin TRP cation channel 1)
- MELTF (melanotransferrin)
- MT1X (metallothionein 1X)
- MT2A (metallothionein 2A)
- MT3 (metallothionein 3)
- MTF1 (metal regulatory transcription factor 1)
- MYC (MYC proto-oncogene, bHLH transcription factor)
- NDFIP1 (Nedd4 family interacting protein 1)
- NEO1 (neogenin 1)
- NUBP1 (NUBP iron-sulfur cluster assembly factor 1, cytosolic)
- PICALM (phosphatidylinositol binding clathrin assembly protein)
- PRKN (parkin RBR E3 ubiquitin protein ligase)
- PRNP (prion protein (Kanno blood group))
- RHAG (Rh associated glycoprotein)
- SCARA5 (scavenger receptor class A member 5)
- SCO1 (synthesis of cytochrome C oxidase 1)
- SCO2 (synthesis of cytochrome C oxidase 2)
- SFXN1 (sideroflexin 1)
- SFXN2 (sideroflexin 2)
- SFXN3 (sideroflexin 3)
- SFXN4 (sideroflexin 4)
- SFXN5 (sideroflexin 5)
- SLC11A1 (solute carrier family 11 member 1)
- SLC11A2 (solute carrier family 11 member 2)
- SLC22A17 (solute carrier family 22 member 17)
- SLC25A28 (solute carrier family 25 member 28)
- SLC25A37 (solute carrier family 25 member 37)
- SLC30A1 (solute carrier family 30 member 1)
- SLC30A4 (solute carrier family 30 member 4)
- SLC30A5 (solute carrier family 30 member 5)
- SLC30A8 (solute carrier family 30 member 8)
- SLC31A1 (solute carrier family 31 member 1)
- SLC31A2 (solute carrier family 31 member 2)
- SLC39A13 (solute carrier family 39 member 13)
- SLC39A14 (solute carrier family 39 member 14)
- SLC39A4 (solute carrier family 39 member 4)
- SLC39A6 (solute carrier family 39 member 6)
- SLC40A1 (solute carrier family 40 member 1)
- SLC46A1 (solute carrier family 46 member 1)
- SOD1 (superoxide dismutase 1)
- SOD2 (superoxide dismutase 2)
- STEAP1 (STEAP family member 1)
- STEAP2 (STEAP2 metalloreductase)
- STEAP3 (STEAP3 metalloreductase)
- STEAP4 (STEAP4 metalloreductase)
- TCIRG1 (T cell immune regulator 1, ATPase H+ transporting V0 subunit a3)
- TF (transferrin)
- TFR2 (transferrin receptor 2)
- TFRC (transferrin receptor)
- TMC8 (transmembrane channel like 8)
- TMPRSS6 (transmembrane serine protease 6)
- XIAP (X-linked inhibitor of apoptosis)

Set: transition metal ion homeostasis
Any process involved in the maintenance of an internal steady state of transition metal ions within an organism or cell. A transition metal is an element whose atom has an incomplete d-subshell of extranuclear electrons, or which gives rise to a cation or cations with an incomplete d-subshell. Transition metals often have more than one valency state. Biologically relevant transition metals include vanadium, manganese, iron, copper, cobalt, nickel, molybdenum and silver. (Gene Ontology, GO_0055076)
Link: http://amigo.geneontology.org/amigo/term/GO:0055076
